9-cis-retinoic acid biosynthetic process
Mus musculus, Gene Ontology annotations

The chemical reactions and pathways resulting in the formation of 9-cis-retinoic acid, a metabolically active vitamin A derivative.

Identifier: GO:0042904
Synonyms: 9-cis-retinoic acid anabolism; 9-cis-retinoic acid biosynthesis; 9-cis-retinoic acid formation; 9-cis-retinoic acid synthesis
Parent terms: is a retinoic acid biosynthetic process; is a 9-cis-retinoic acid metabolic process
Aspect: biological process
Evidence codes: IBA biological aspect of ancestor; IDA direct assay; IEA electronic annotation; ISO sequence orthology; ISS sequence or structural similarity

Genes annotated directly (9):
- Aldh8a1 (aldehyde dehydrogenase 8 family, member A1): acts upstream of or within, IDA PMID:11876656
- Aldh1a2 (aldehyde dehydrogenase family 1, subfamily A2): acts upstream of or within, IDA PMID:11876656 | involved in, IBA
- Cyp1a1 (cytochrome P450, family 1, subfamily a, polypeptide 1): involved in, ISO; IEA
- Dhrs9 (dehydrogenase/reductase 9): involved in, ISS; IBA; IEA; ISO
- Rdh9 (retinol dehydrogenase 9): acts upstream of or within, IDA PMID:11876656
- Aldh1a7 (aldehyde dehydrogenase family 1, subfamily A7): involved in, IBA
- Aldh1a1 (aldehyde dehydrogenase family 1, subfamily A1): acts upstream of or within, IDA PMID:11876656 | involved in, IBA
- Rdh16 (retinol dehydrogenase 16): acts upstream of or within, IDA PMID:11876656
- Aldh1a3 (aldehyde dehydrogenase family 1, subfamily A3): involved in, IBA
